# LENALIDOMIDE

Organism: Homo sapiens
Source: DGIdb

Targets (13):
- DDB1 (damage specific DNA binding protein 1): inhibitor; ChEMBL
- VEGFA (vascular endothelial growth factor A): inhibitor; ClearityFoundationClinicalTrial
- TP53 (tumor protein p53): JAX-CKB
- RBX1 (ring-box 1): inhibitor; ChEMBL
- TNFSF11 (TNF superfamily member 11): TdgClinicalTrial
- FGF2 (fibroblast growth factor 2): PharmGKB
- CRBN (cereblon): inhibitor; CGI, CIViC, ChEMBL, GuideToPharmacology
- TNF (tumor necrosis factor): inhibitor; ClearityFoundationClinicalTrial, TTD
- KDR (kinase insert domain receptor): PharmGKB
- VEGFC (vascular endothelial growth factor C): inhibitor; ClearityFoundationClinicalTrial
- CTNNB1 (catenin beta 1): PharmGKB
- CUL4A (cullin 4A): inhibitor; ChEMBL
- VEGFB (vascular endothelial growth factor B): inhibitor; ClearityFoundationClinicalTrial
